Organism: Mus musculus
Source: miEAA, GO Annotations indirect mature

microRNAs (2):
mmu-miR-24-3p mmu-miR-340-5p

microRNA set: negative regulation of elastin biosynthetic process (GO:0051545)
